# mosaic variegated aneuploidy syndrome 7 with inflammation and tumor predisposition

Organism: Homo sapiens
Source: Alliance of Genome Resources disease annotations
Evidence codes: IAGP association of genotype and phenotype

A mosaic variegated aneuploidy syndrome that is characterized by increased susceptibility to benign and malignant neoplasms beginning in early childhood that has material basis in compound heterozygous mutation in the MAD1L1 gene on chromosome 7p22.

Associated genes (1):
- MAD1L1 (mitotic arrest deficient 1 like 1): implicated, IAGP

Identifier: DOID:0060982
Synonyms: mosaic variegated aneuploidy syndrome 7; MVA7
Parent terms: is a mosaic variegated aneuploidy syndrome; is a Tumor Predisposition Syndrome
